DCSTAMP
Homo sapiens, miEAA, miRTarBase mature

microRNAs (3):
hsa-miR-335-5p, hsa-miR-26b-5p, hsa-miR-452-5p
